GO term: proton-transporting ATP synthase activity, rotational mechanism
Species: Sus scrofa
Database: Gene Ontology annotations
Description: Enables the synthesis of ATP from ADP and phosphate by the transfer of protons from one side of a membrane to the other by a rotational mechanism driven by a gradient according to the reaction: ADP + phosphate + 5 H+(out) => ATP + H2O + 4 H+(in).
Identifier: GO:0046933
Synonyms: hydrogen ion transporting ATP synthase activity, rotational mechanism
Parent terms: is a proton channel activity; is a ligase activity
Aspect: molecular function
Evidence codes: IBA biological aspect of ancestor; IEA electronic annotation

Genes annotated directly (4):
- ATP5F1C (ATP synthase F1 subunit gamma): contributes to, IBA; IEA | enables, IEA
- ATP5F1D (ATP synthase F1 subunit delta): enables, IEA
- ATP5ME (ATP synthase membrane subunit e): contributes to, IEA
- ATP5PB (ATP synthase peripheral stalk-membrane subunit b): contributes to, IBA; IEA

Genes annotated directly: contributes to, IBA (8):
ATP6 F1SMF9 A0A287BQK5 ATP8 A0A287BN31 A0A8W4F7B9 A0A8D0RAI5 A0A287A2B0

Genes annotated directly: contributes to, IBA | enables, IEA (6):
A0A287BMJ3 A0A8W4FN03 ATP5F1A ATP5F1B ATP5PO K7GS22
